Term: adrenal gland
Species: Rattus norvegicus
Database: TISSUES (Jensen lab), knowledge channel; confidence from 1 to 5
Description: Either of a pair of complex endocrine organs near the anterior medial border of the kidney consisting of a mesodermal cortex that produces glucocorticoid, mineralocorticoid, and androgenic hormones and an ectodermal medulla that produces epinephrine and norepinephrine.
Identifier: BTO:0000047
Parent terms: is a endocrine gland; is a viscus
Child terms with annotated genes: adrenal cortex (1)
Aspect: BrendaTissueOBO

Genes annotated directly: confidence 4, UniProtKB-RC (6):
Agtr1a, Cyp11b2, Pcsk5, Pnmt, S1pr5, Tspo

Further genes annotated to more specific terms (1):
- Agtr1b (angiotensin II receptor, type 1b)
